Organism: Caenorhabditis elegans
Source: WormBase phenotype annotations

Genes whose perturbation gives this phenotype (14):
- fsn-1 (F-box/SPRY domain-containing protein 1): (allele) WB:WBVar00087911
- inx-19 (Innexin-19): (allele) WBPaper00029404
- irx-1 (Putative iroquois-class homeodomain protein irx-1): (RNAi) WBPaper00040363
- lin-23 (F-box domain-containing protein;F-box/WD repeat-containing protein lin-23): (allele) WBPaper00025079
- mcu-1 (Calcium uniporter protein, mitochondrial): (allele) WBPaper00066617
- nid-1 (Nidogen): (allele) WBPaper00042396
- rpm-1 (E3 ubiquitin-protein ligase rpm-1): (allele) WBPaper00036408
- sad-1 (Serine/threonine kinase SAD-1): (allele) WBPaper00032207
- sng-1 (Synaptogyrin homolog 1): (allele) WBPaper00039786
- unc-11 (Phosphatidylinositol-binding clathrin assembly protein unc-11): (allele) WBPaper00025079
- unc-2 (Voltage-dependent calcium channel type A subunit alpha-1): (allele) WBPaper00042396
- unc-36 (Voltage-dependent calcium channel unc-36): (allele) WBPaper00042396
- unc-43 (Calcium/calmodulin-dependent protein kinase II association-domain domain-containing protein;Calcium/calmodulin-dependent protein kinase type II): (allele) WBPaper00042396
- unc-77 (Sodium leak channel NALCN): (allele) WBPaper00031592

Further genes annotated to more specific terms (61):
plr-1, unc-5, mig-10, unc-1, ced-5, rab-3, mir-2, hlb-1, F58E10.8, unc-9, ehs-1, unc-26, hbl-1, nrde-4, rsu-1, cla-1, ric-7, dbl-1, goa-1, ppfr-1, C34C12.9, oig-4, kcc-2, unc-104, clec-38,
pxf-1, nra-4, eat-6, uncp-18, R07G3.8, M04C9.10, syg-2, cdc-42, egl-15, mec-15, unc-55, unc-7, unc-6, dyci-1, apa-2, T10A3.5, mec-12, mel-46, cima-1, daf-7, T06A10.108, ced-10, add-1, pst-1, syd-2,
T10A3.2, unc-10, pes-7, abi-1, mec-7, syd-1, snn-1, tba-1, syd-9, unc-40, nra-2

Phenotype: synapse morphology variant
Animals display variations in the appearance of the subcellular junctional structure composed of a presynaptic terminal directly opposite the post-synaptic target and separated by a synaptic cleft.
Identifier: WBPhenotype:0000616
Parent terms: is a nervous system morphology variant; is a cell junction variant
Child terms with annotated genes: presynaptic region morphology variant (53); postsynaptic region morphology variant (16)
